GO term: N-acetylneuraminate catabolic process
Species: Canis lupus familiaris
Database: Gene Ontology annotations
Description: The chemical reactions and pathways resulting in the breakdown of N-acetylneuraminate, the anion of 5-(acetylamino)-3,5-dideoxy-D-glycero-D-galacto-non-3-ulosonic acid.
Identifier: GO:0019262
Synonyms: N-acetylneuraminate breakdown; N-acetylneuraminate catabolism; N-acetylneuraminate degradation
Parent terms: is a N-acetylneuraminate metabolic process; is a amino sugar catabolic process; is a carboxylic acid catabolic process
Aspect: biological process
Evidence codes: IBA biological aspect of ancestor; IEA electronic annotation

Genes annotated directly (5):
- AMDHD2 (amidohydrolase domain containing 2): involved in, IEA
- GNPDA1 (glucosamine-6-phosphate deaminase 1): involved in, IBA; IEA
- GNPDA2 (glucosamine-6-phosphate deaminase 2): involved in, IBA; IEA
- NAGK (N-acetylglucosamine kinase): involved in, IEA
- RENBP (renin binding protein): involved in, IEA
